# negative regulation of mitotic cell cycle phase transition

Organism: Mus musculus
Source: Gene Ontology annotations
Aspect: biological process
Evidence codes: IEA electronic annotation; IMP mutant phenotype; ISO sequence orthology

Any process that stops, prevents or reduces the frequency, rate or extent of mitotic cell cycle phase transition.

Genes annotated directly (6):
- Zfp36l1 (zinc finger protein 36, C3H type-like 1): involved in, IMP PMID:27102483
- Zfp36l2 (zinc finger protein 36, C3H type-like 2): involved in, IMP PMID:27102483
- Mad2l1 (MAD2 mitotic arrest deficient-like 1): involved in, IEA
- Tpra1 (transmembrane protein, adipocyte asscociated 1): acts upstream of or within, IMP PMID:18459117
- Haspin (histone H3 associated protein kinase): involved in, IEA
- Rgcc (regulator of cell cycle): involved in, IEA; ISO

Further genes annotated to more specific terms (162):
Klhl22, Inip, Dcun1d3, Zc3h12d, Dlg1, Tex14, Hexim2, Ccl2, Bub1, Trp53, Cdkn2b, Ik, Vps4a, Ints3, Slfn1, Kank2, Pkd2, Ticrr, Mir26b, Triap1, Cdkn2d, Fbxo7, Rbbp8, Gtpbp4, E2f7,
Jade1, Fhl1, Cacnb4, Zw10, Plk3, Usp44, Btn2a2, Nop53, Taok2, Inhba, Cdk2ap2, Rfwd3, Mir26a-2, Topbp1, Crlf3, Ezh2, Spc24, Cdc14b, Nbn, Mad1l1, Taok3, Pkmyt1, Sde2, Tpr, Cdc20,
Cdk5rap3, Cdkn1b, Zfp655, Pabir1, Gpnmb, Rint1, Zfyve19, Prmt2, Brcc3, Trim39, Zwint, Gigyf2, Gpr132, Mbtps2, Babam1, Ctdsp1, Birc5, Myo16, Rad50, Wac, Aven, Ctdspl, Cenpe, Hus1, Etaa1,
Babam2, Mir26a-1, Nabp1, Pdik1l, Arhgap33os, Fzr1, Clspn, Cdkn1c, Rbl2, Creb3l1, Chek1, Cep192, Nae1, Stk35, Dact1, Cdc73, D7Ertd443e, Brd7, Miip, Atr, Acvr1, Psmg2, Mrnip, Ppp2r3d, Bcl2,
Spdl1, Taok1, Aurkb, Rad21, Ier3, Atm, Chfr, Mad2l1bp, Brcc3dc, Khdc3, Dgkz, Nabp2, Uimc1, Cdk1, Ccng1, Kntc1, Zfp830, Bub3, Ctdsp2, Bub1b, Hus1b, Ndc80, Zfp207, Mre11a, Rad17,
Abraxas1, Gjc2, Plk1, Apc, Foxn3, Prkdc, Cdkn1a, Mbtps1, Ttk, Trex1, Rb1, Bard1, Pten, Brsk1, Wee1, Pinx1, Blm, Zwilch, Ccnd1, Dtl, Trip13, Muc1, Nuf2, Chmp4c, Brca1,
Klf4, Donson, Fbxo5, Fbxo31, Foxo4, Fam107a, Syf2, Spc25, Rpa2, Mbd4, Rbl1, Rps27l

Identifier: GO:1901991
Synonyms: down regulation of mitotic cell cycle phase transition; down-regulation of mitotic cell cycle phase transition; downregulation of mitotic cell cycle phase transition
Parent terms: is a negative regulation of mitotic cell cycle; is a negative regulation of cell cycle phase transition; is a regulation of mitotic cell cycle phase transition
Regulates: negatively regulates mitotic cell cycle phase transition
Child terms with annotated genes: negative regulation of exit from mitosis (1); negative regulation of G2/M transition of mitotic cell cycle (73); negative regulation of mitotic metaphase/anaphase transition (36); negative regulation of G1/S transition of mitotic cell cycle (62)
